acetyl-CoA hydrolase activity
Xenopus tropicalis, Gene Ontology annotations

Catalysis of the reaction: acetyl-CoA + H2O = acetate + CoA + H+.

Identifier: GO:0003986
Parent terms: is a acyl-CoA hydrolase activity
Aspect: molecular function
Evidence codes: IBA biological aspect of ancestor; IEA electronic annotation

Genes annotated directly (2):
- acot12 (acyl-CoA thioesterase 12): enables, IEA; IBA
- acot8 (acyl-CoA thioesterase 8): enables, IEA
